Organism: Homo sapiens
Source: Enrichr library Orphanet Augmented 2021
Set type: genes associated with a disease
Resource: http://www.orphadata.org/

Genes (102):
ANK2, AKAP6, KIF1B, PCDHGC4, ROBO2, ADCYAP1R1, SCHIP1, TTLL7, PTPRG, USP46, KIAA1549L, EXOC6B, DCLK1, TNKS, TLN2, ARHGEF12, FAM171B, LRP6, ARHGAP21, HSPA12A, MEGF10, MAP2, PTPRD, RASSF8, CDR1,
FAT3, PCDH19, FER, PTPN21, CACNA2D1, FMNL2, ZNF462, PCLO, TRIM2, PLPPR4, PTPN11, DIXDC1, ATRNL1, RBFOX2, MYH10, NDRG4, MPDZ, MAGI1, PYGO1, DOCK7, SEMA6D, CLVS2, FAT1, DLG2, DYNC2H1,
DST, GAP43, NCKAP1, PCDHGC5, PTPRZ1, LRCH2, NF1, CAMSAP2, PREPL, APC, ADGRL3, LRP1B, ABI2, DZIP1, ROCK2, SPAG9, STOX2, ANTXR1, TENM3, AGAP1, MAP1B, MRTFB, LRRTM2, CLASP2, DCLK2,
NLGN1, ARNT2, CDC42BPA, LRP4, ENAH, NBEA, LIFR, PLP1, PSD3, ADGRB3, SHC3, PGAP1, GUCY1A2, DYNC1H1, ZFYVE9, ITSN1, FAM13C, MAGI3, GRIA2, ARHGAP5, DENND5B, TJP1, PURG, ASTN1, CNTN2,
CSRNP3, CPE

Gene list: Cenani-Lenz syndrome ORPHA:3258
